negative regulation of protein K63-linked ubiquitination
Xenopus laevis, Gene Ontology annotations

Any process that stops, prevents or reduces the frequency, rate or extent of protein K63-linked ubiquitination.

Identifier: GO:1900045
Synonyms: down regulation of protein K63-linked polyubiquitination; down-regulation of protein K63-linked polyubiquitination; downregulation of protein K63-linked polyubiquitination; inhibition of protein K63-linked polyubiquitination; negative regulation of protein K63-linked polyubiquitination
Parent terms: is a regulation of protein K63-linked ubiquitination; is a negative regulation of protein polyubiquitination
Regulates: negatively regulates protein K63-linked ubiquitination
Aspect: biological process
Evidence codes: ISS sequence or structural similarity

Genes annotated directly (1):
- plaa.S (phospholipase A2-activating protein S homeolog): acts upstream of or within, ISS
